Relations of Homo sapiens OR4E2 in curated interaction databases, through Pathway Commons

OR4E2 interacts with GAPDHS (BioGRID) [PMID 33961781]; SHTN1 (BioGRID) [PMID 33961781].